# histone H3K23ac reader activity

Organism: Macaca mulatta
Source: Gene Ontology annotations
Aspect: molecular function
Evidence codes: IEA electronic annotation

A histone reader that recognizes a histone H3 acetylated at lysine 23.

Genes annotated directly (1):
- TRIM24 (tripartite motif containing 24): enables, IEA

Identifier: GO:0140118
Parent terms: is a histone H3 reader activity
